# ENPROSTIL

Organism: Homo sapiens
Source: DGIdb

Targets (4):
- PTGER1 (prostaglandin E receptor 1): agonist; GuideToPharmacology
- PTGER3 (prostaglandin E receptor 3): agonist; GuideToPharmacology
- PTGER4 (prostaglandin E receptor 4): agonist; GuideToPharmacology
- PTGFR (prostaglandin F receptor): agonist; GuideToPharmacology
